Disease: Degenerative Diseases, Central Nervous System
Species: Homo sapiens
Database: DisGeNET, all sources
UMLS: C0270715
Class: Disease or Syndrome

Score 0.3 or more (39):
APOD APP CRYAB EPO FTH1 GDNF GPX3 GSR GSTM1 GSTM2 GSTM4 GSTM5 HCRT HMOX1 IL6 IDO1 MAPT MGST1 NGF NGFR SERPINA1 PKD2 SEPTIN5 PSEN1 ATXN1
SELENOP SNCA SOD2 SPTAN1 TBCD VIM PDE8B KYNU INA GSTO1 SIRT1 TTC19 AGPAT3 PANK2

Score 0.1 to 0.3 (1):
FTL

Score below 0.1, mostly text-mined (3):
- CSTB (cystatin B)
- SLC16A7 (solute carrier family 16 member 7)
- LRRK2 (leucine rich repeat kinase 2)
